SP4 (Sp4 transcription factor) (part 4 of 5)
Homo sapiens, GTRD 20.06

Method: at least one ChIP-seq meta-cluster of the factor in the promoter, -1000 to +100 bp from the transcription start site

Bound genes, continued:
MIR4258, MIR4285, MIR4309, MIR4310, MIR4428, MIR4449, MIR4453HG, MIR4458HG, MIR4470, MIR4479, MIR4481, MIR4482, MIR4488, MIR4492, MIR4497, MIR449C, MIR4505, MIR4512, MIR4513, MIR4515, MIR4519, MIR4522, MIR4525, MIR4530, MIR4537,
MIR4638, MIR4664, MIR4665, MIR4669, MIR4674, MIR4710, MIR4716, MIR4726, MIR4727, MIR4733, MIR4733HG, MIR4739, MIR4757, MIR4999, MIR5087, MIR5091, MIR5188, MIR5189, MIR548AW, MIR5588, MIR5684, MIR5695, MIR5700, MIR5708, MIR6080,
MIR6089, MIR6090, MIR615, MIR638, MIR662, MIR6753, MIR6781, MIR6790, MIR6792, MIR6815, MIR6821, MIR6825, MIR6853, MIR6892, MIR7-3, MIR7-3HG, MIR7106, MIR7155, MIR760, MIR762, MIR762HG, MIR770, MIR7845, MIR7974, MIR9-1HG,
MIR9-3HG, MIR933, MIRLET7I, MIRLET7IHG, MIS12, MIS18A, MISFA, MISP3, MITD1, MIX23, MKI67, MKKS, MKLN1, MKLN1-AS, MKNK1, MKNK2, MKRN1, MKRN2, MLEC, MLF1, MLF1-DT, MLF2, MLH1, MLLT1, MLLT10,
MLLT3, MLLT6, MLST8, MLX, MLXIP, MLXIPL, MMAB, MMACHC, MMADHC, MMD, MMD2, MME, MMEL1, MMP11, MMP15, MMP17, MMP2, MMP24, MMP24OS, MMP25, MMP28, MMRN2, MMS19, MMS22L, MMUT,
MNAT1, MNMIP1, MNT, MNX1, MOAP1, MOB1A, MOB1B, MOB2, MOB3A, MOB3C, MOB4, MOCOS, MOCS2, MOCS2-DT, MOGAT3, MOK, MON1A, MON1B, MON2, MORC2, MORC3, MORC4, MORF4L1, MORF4L2, MORN1,
MOSMO, MOSPD1, MOSPD2, MOSPD3, MOV10, MOV10L1, MPC1, MPC2, MPDU1, MPDU1-AS1, MPG, MPHOSPH10, MPHOSPH6, MPHOSPH8, MPHOSPH9, MPI, MPLKIP, MPND, MPP1, MPP2, MPP3, MPPED1, MPRIP, MPST, MPV17,
MPV17L2, MPZ, MPZL1, MPZL2, MPZL3, MRAS, MRC2, MRE11, MREG, MRFAP1L2, MRGBP, MRGPRF, MRGPRG-AS1, MRI1, MRM1, MRM2, MRM3, MRNIP, MRNIP-DT, MROH1, MROH6, MROH8, MRPL1, MRPL10, MRPL11,
MRPL12, MRPL14, MRPL16, MRPL17, MRPL18, MRPL2, MRPL20-AS1, MRPL21, MRPL24, MRPL27, MRPL28, MRPL3, MRPL30, MRPL32, MRPL33, MRPL34, MRPL36, MRPL37, MRPL38, MRPL39, MRPL4, MRPL40, MRPL41, MRPL44, MRPL45,
MRPL48, MRPL49, MRPL50, MRPL51, MRPL52, MRPL55, MRPL58, MRPL9, MRPS12, MRPS14, MRPS15, MRPS16, MRPS17, MRPS18B, MRPS18C, MRPS2, MRPS23, MRPS24, MRPS26, MRPS27, MRPS28, MRPS30, MRPS30-DT, MRPS31, MRPS31P5,
MRPS34, MRPS35, MRPS5, MRPS6, MRPS7, MRPS9, MRTFA, MRTFB, MRTO4, MSANTD2, MSANTD2-AS1, MSANTD3, MSANTD4, MSC, MSC-AS1, MSH2, MSH3, MSH5, MSH5-SAPCD1, MSH6, MSI1, MSI2, MSL1, MSL3, MSLN,
MSLNL, MSMO1, MSRA, MSRB1, MSRB2, MSRB3, MST1R, MSTO1, MSX1, MSX2, MT-CO1, MT-ND1, MT-ND4, MT-ND4L, MT-ND5, MT-TH, MT-TL1, MT-TL2, MT-TP, MT-TQ, MT-TR, MT-TS2, MT-TW, MT1F, MT1X,
MT2A, MTA1, MTA1-DT, MTA2, MTA3, MTAP, MTARC1, MTARC2, MTCH1, MTCH2, MTCL1, MTCL2, MTCL3, MTCO3P12, MTCP1, MTDH, MTERF1, MTERF2, MTERF3, MTERF4, MTF1, MTF2, MTFP1, MTFR1, MTFR1L,
MTFR2, MTG1, MTHFD1, MTHFD1L, MTHFD2L, MTHFR, MTHFS, MTHFSD, MTIF2, MTIF3, MTM1, MTMR10, MTMR11, MTMR12, MTMR14, MTMR2, MTMR3, MTMR4, MTMR7, MTMR8, MTMR9, MTMR9LP, MTNAP1, MTND5P11, MTOR,
MTPAP, MTPN, MTR, MTRES1, MTRF1, MTRF1L, MTRFR, MTRR, MTSS2, MTURN, MTUS1, MTUS1-DT, MTUS2, MTX1, MTX2, MTX3, MUC1, MUC12-AS1, MUC3A, MUL1, MUS81, MUTYH, MVB12A, MVD, MVK,
MX1, MXD1, MXD3, MXI1, MXRA7, MXRA8, MYADM, MYB, MYBBP1A, MYBL1, MYBL2, MYBPC2, MYC, MYCBP, MYCBP2, MYCBP2-AS1, MYCBPAP, MYCL, MYCN, MYD88, MYDGF, MYEF2, MYEOV, MYG1, MYH10,
MYH11, MYH14, MYH7B, MYH9, MYH9-DT, MYL11, MYL12-AS1, MYL12A, MYL12B, MYL5, MYL6, MYL6B, MYLIP, MYLK, MYNN, MYO10, MYO15A, MYO15B, MYO18A, MYO19, MYO1B, MYO1B-AS1, MYO1C, MYO1D, MYO1F,
MYO3A, MYO5B, MYO6, MYO9A, MYO9B, MYOCD, MYOM1, MYORG, MYPOP, MYRF, MYSM1, MZF1, MZT1, MZT2A, MZT2B, N4BP2, N4BP2L1, N4BP3, NAA10, NAA15, NAA16, NAA30, NAA35, NAA38, NAA40,
NAA50, NAA60, NAA80, NAAA, NAB1, NAB2, NABP1, NABP2, NACA, NACAD, NACC1, NACC2, NADK, NADK2, NADSYN1, NAE1, NAGA, NAGK, NAGLU, NAGPA, NAGS, NAIF1, NALF1, NALT1, NAMPT,
NAMPT-AS1, NANOS1, NANOS3, NANP, NAP1L1, NAPA, NAPB, NAPEPLD, NAPG, NAPRT, NARF, NARF-AS2, NARS2, NASP, NAT1, NAT10, NAT14, NAT9, NAV1, NAV2, NAV2-AS4, NAXD-AS1, NBDY, NBEA, NBEAL1,
NBEAL2, NBN, NBPF1, NBPF11, NBPF14, NBPF19, NBPF25P, NBPF3, NBR1, NBR2, NCALD, NCAM1, NCAM1-AS2, NCAPD2, NCAPD3, NCAPG, NCAPG2, NCAPH2, NCBP1, NCBP3, NCCRP1, NCDN, NCK1, NCK1-DT, NCK2,
NCKAP5-AS2, NCKAP5L, NCKIPSD, NCLN, NCOA1, NCOA2, NCOA3, NCOA4, NCOA6, NCOA7, NCOR1, NCOR2, NCR3LG1, NCS1, NCSTN, NDC1, NDE1, NDEL1, NDFIP1, NDFIP2, NDFIP2-AS1, NDOR1, NDRG1, NDRG2, NDRG4,
NDST1, NDST2, NDST3, NDUFA10, NDUFA11, NDUFA12, NDUFA13, NDUFA2, NDUFA5, NDUFA6, NDUFA6-DT, NDUFA7, NDUFAB1, NDUFAF1, NDUFAF2, NDUFAF3, NDUFAF5, NDUFAF6, NDUFAF7, NDUFAF8, NDUFB11, NDUFB2, NDUFB3, NDUFB6, NDUFB7,
NDUFC1, NDUFC2, NDUFC2-KCTD14, NDUFS1, NDUFS2, NDUFS3, NDUFS7, NDUFS8, NDUFV1, NDUFV1-DT, NDUFV2, NDUFV2-AS1, NDUFV3, NEAT1, NEBL, NECAB2, NECAB3, NECTIN1, NECTIN2, NECTIN3, NEDD1, NEDD4, NEDD4L, NEDD8, NEDD8-MDP1,
NEFH, NEFM, NEIL1, NEIL2, NEK1, NEK3, NEK4, NEK7, NEK8, NELFA, NELFB, NELFCD, NELFE, NELL2, NEMP1, NEMP2, NEMP2-DT, NENF, NEO1, NES, NET1, NEU1, NEU3, NEUID, NEURL1,
NEURL1B, NEURL2, NEURL4, NEUROD1, NEUROD2, NEUROD4, NEUROG1, NEUROG2-AS1, NF1, NF2, NFAT5, NFATC1, NFATC2IP, NFATC4, NFE2, NFE2L1, NFE2L1-DT, NFE2L2, NFE2L3, NFIA, NFIB, NFIB-AS1, NFIC, NFIL3, NFIX,
NFKB2, NFKBIA, NFKBIB, NFKBID, NFKBIE, NFKBIL1, NFKBIZ, NFRKB, NFS1, NFU1, NFX1, NFYA, NFYB, NFYC, NGDN, NGEF, NGLY1, NHEJ1, NHERF1, NHERF2, NHLRC2, NHLRC3, NHLRC4, NHP2, NHS,
NHSL1, NHSL2, NHSL3, NIBAN1, NIBAN2, NIBAN3, NICN1, NICOL1, NID1, NIFK, NIFK-AS1, NIM1K, NIN, NINJ1, NINL, NIP7, NIPA2, NIPAL1, NIPAL3, NIPAL4, NIPBL, NIPSNAP1, NIPSNAP2, NIPSNAP3A, NIPSNAP3B,
NISCH, NIT1, NIT2, NKAIN1, NKAIN2, NKAIN3, NKAIN4, NKAP, NKAPD1, NKAPP1, NKD1, NKD2, NKILA, NKIRAS1, NKIRAS2, NKPD1, NKTR, NKX2-1, NKX2-2, NKX2-3, NKX2-8, NKX3-2, NKX6-1, NLE1, NLGN1,
NLGN2, NLK, NLN, NLRC5, NLRP1, NLRP14, NMBR, NMD3, NME1, NME1-NME2, NME2, NME3, NME4, NME6, NME7, NME9, NMNAT1, NMRAL1, NMRK1, NMRK2, NMT1, NMT2, NNT, NOAZFP, NOB1,
NOC2L, NOC3L, NOC4L, NOD2, NOG, NOL11, NOL12, NOL3, NOL4, NOL4L, NOL6, NOL7, NOL8, NOL9, NOLC1, NONO, NOP14, NOP16, NOP2, NOP53, NOP56, NOP9, NOPCHAP1, NORAD, NOS1AP,
NOS3, NOSIP, NOTCH1, NOTCH2, NOTCH3, NOVA1, NOVA1-DT, NOVA2, NOXA1, NOXO1, NPAS1, NPAS2, NPAS3, NPAT, NPBWR2, NPC1, NPC2, NPDC1, NPEPPS, NPEPPSP1, NPHP1, NPHP3, NPHP3-ACAD11, NPHP3-AS1, NPHP4,
NPHS1, NPIPB2, NPLOC4, NPM1, NPM3, NPNT, NPPC, NPR1, NPRL2, NPTN, NPTX1, NPTX2, NPTXR, NPW, NQO1, NQO1-DT, NQO2, NQO2-AS1, NR1D1, NR1D2, NR1H2, NR1H3, NR2C1, NR2C2, NR2E1,
NR2F1, NR2F1-AS1, NR2F2, NR2F6, NR3C1, NR3C2, NR4A1, NR4A1AS, NR4A2, NR4A3, NR6A1, NRARP, NRAS, NRAV, NRBF2, NRBP1, NRBP2, NRCAM, NRDC, NRDE2, NREP, NRG1, NRG2, NRGN, NRIP1,
NRL, NRM, NRN1, NRN1L, NRP1, NRP2, NRSN2, NRSN2-AS1, NRXN2, NRXN3, NSA2, NSD1, NSD2, NSD3, NSDHL, NSFL1C, NSG1, NSG2, NSL1, NSMCE2, NSMCE4A, NSMF, NSRP1, NSUN2, NSUN6,
NSUN7, NT5C, NT5C1A, NT5C2, NT5C3A, NT5C3B, NT5DC1, NT5DC2, NT5DC3, NT5M, NTAN1, NTAQ1, NTF3, NTF4, NTHL1, NTMT1, NTMT2, NTN1, NTN3, NTN4, NTNG2, NTPCR, NTRK1, NTRK2, NTRK3,
NTSR1, NUAK1, NUAK2, NUB1, NUBP1, NUBP2, NUCB1, NUCB2, NUCKS1, NUCLEOLIN, NUDC, NUDCD1, NUDCD3, NUDT1, NUDT11, NUDT12, NUDT16, NUDT16-DT, NUDT16L1, NUDT16L2P, NUDT17, NUDT18, NUDT19, NUDT21, NUDT22,
NUDT3, NUDT4, NUDT6, NUDT7, NUDT8, NUDT9, NUF2, NUFIP2, NUMA1, NUMBL, NUP107, NUP133, NUP153, NUP155, NUP160, NUP188, NUP205, NUP210, NUP214, NUP42, NUP43, NUP50, NUP50-DT, NUP54, NUP62,
NUP85, NUP88, NUP93, NUP93-DT, NUP98, NUPR1, NUS1, NUTF2, NUTM2A-AS1, NVL, NXF1, NXN, NXNL2, NXPE3, NXPH2, NXPH4, NXT1, NYAP1, OAF, OARD1, OAT, OAZ1, OAZ2, OAZ3, OBI1-AS1,
OBSCN, OBSCN-AS1, OBSL1, OCA2, OCEL1, OCIAD1, OCLN, ODAD1, ODAD3, ODAD4, ODF2, ODR4, OGA, OGDH, OGDHL, OGFOD1, OGFOD2, OGFOD3, OGFR, OGFR-AS1, OGFRL1, OGG1, OGT, OIP5-AS1, OLA1,
OLFM1, OLFM2, OLFML3, OLIG1, OLIG2, OMA1, ONECUT2, OPA1, OPA3, OPN3, OPRD1, OPRL1, OPTN, ORAI1, ORAI2, ORAI3, ORC1, ORC2, ORC3, ORC4, ORC6, ORMDL1, ORMDL2, ORMDL3, OS9,
OSBP2, OSBPL10, OSBPL11, OSBPL1A, OSBPL3, OSBPL5, OSBPL6, OSBPL7, OSBPL8, OSBPL9, OSCP1, OSER1, OSER1-DT, OSGEP, OSGIN1, OSGIN2, OSMR, OSR2, OST4, OSTF1, OSTM1, OTOG, OTOP2, OTUB1, OTUB2,
OTUD1, OTUD3, OTUD6B, OTUD6B-AS1, OTUD7A, OTUD7B, OTULIN, OTULIN-DT, OTULINL, OTX1, OVCA2, OVOL2, OVOS2P, OXCT1, OXLD1, OXNAD1, OXR1, OXSR1, OXTR, P2RX1, P2RX4, P2RX5, P2RX6, P2RY2, P2RY6,
P3H1, P3H2, P3H2-AS1, P3H3, P3H4, P4HA2, P4HA3, P4HB, PA2G4, PAAF1, PABIR1, PABIR2, PABIR3, PABPC1, PABPC1L, PABPC4, PABPN1, PACC1, PACRG, PACS1, PACS2, PACSIN1, PACSIN2, PACSIN3, PADI2,
PAF1, PAFAH1B1, PAFAH1B2, PAFAH1B3, PAFAH2, PAG1, PAH, PAICS, PAIP1, PAIP2, PAIP2B, PAK1, PAK1IP1, PAK2, PAK4, PAK5, PALB2, PALD1, PALLD, PALM, PALM3, PALS1, PALS2, PAM, PAM16,
PAMR1, PAN2, PAN3, PANK1, PANK1-AS1, PANK2, PANK3, PANK4, PANO1, PANX1, PANX2, PAOX, PAPLN, PAPOLA, PAPOLG, PAPSS1, PAPSS2, PAQR3, PAQR4, PAQR5, PAQR5-DT, PAQR6, PAQR7, PAQR8, PARD3,
PARD3B, PARD6A, PARD6B, PARD6G, PARD6G-AS1, PARK7, PARL, PARN, PARP1, PARP10, PARP11, PARP12, PARP16, PARP2, PARP3, PARP4, PARP6, PARP8, PARP9, PARS2, PATJ, PATL1, PATL1-DT, PATZ1, PAWR,
PAX2, PAX6, PAX7, PAX9, PAXBP1, PAXBP1-AS1, PBX1, PBX2, PBX3, PBX4, PBXIP1, PC, PCBD1, PCBD2, PCBP1-AS1, PCBP2, PCBP3, PCBP4, PCCA, PCCB, PCDH1, PCDH10, PCDH10-DT, PCDH18, PCDH7,
PCDH9, PCDHAC1, PCDHAC2, PCDHB14, PCED1A, PCED1B, PCF11, PCGF1, PCGF2, PCGF3, PCGF3-AS1, PCGF5, PCID2, PCIF1, PCK2, PCLAF, PCLO, PCM1, PCMT1, PCMTD1, PCMTD2, PCNA, PCNP, PCNT, PCNX1,
PCNX2, PCNX3, PCOLCE, PCOLCE-AS1, PCOLCE2, PCP4L1, PCSK2, PCSK4, PCSK5, PCSK6, PCSK7, PCTP, PCYOX1L, PCYT1A, PCYT2, PDAP1, PDCD1, PDCD10, PDCD11, PDCD2, PDCD2L, PDCD4, PDCD5, PDCD6, PDCD6IP,
PDCD6IPP2, PDCD7, PDCL, PDCL3, PDE11A, PDE1B, PDE2A, PDE3A, PDE3B, PDE4A, PDE4C, PDE4D, PDE4D-AS1, PDE4DIP, PDE4DIPP6, PDE5A, PDE6B, PDE6D, PDE7A, PDE7B, PDE8A, PDE9A, PDF, PDGFA, PDGFA-DT,
PDGFB, PDGFC, PDGFD, PDHA1, PDHB, PDHX, PDIA3, PDIA4, PDIA6, PDIK1L, PDK1, PDK2, PDK3, PDLIM2, PDLIM3, PDLIM4, PDLIM5, PDLIM7, PDP1, PDP2, PDPK1, PDPR, PDPR2P, PDRG1, PDS5A,
PDS5B, PDSS1, PDSS2, PDXDC1, PDXDC2P, PDXDC2P-NPIPB14P, PDXK, PDXP, PDXP-DT, PDZD11, PDZD2, PDZD4, PDZD7, PDZD8, PDZD9, PEAK1, PEAK3, PEBP4, PECR, PEDS1, PEDS1-UBE2V1, PEF1, PEG10, PEG13, PELI1,
PELI2, PELI3, PELO, PELO-AS1, PELP1, PELP1-DT, PEMT, PEPD, PER1, PER2, PER3, PERM1, PERP, PES1, PET100, PEX1, PEX10, PEX11A, PEX11B, PEX11G, PEX14, PEX16, PEX19, PEX2, PEX26,
PEX3, PEX5, PEX7, PFAS, PFDN2, PFDN4, PFDN6, PFKFB2, PFKFB3, PFKFB3-AS1, PFKL, PFKM, PFKP, PFN1, PFN2, PGAM1, PGAM1P5, PGAM2, PGAM5, PGAP1, PGAP2, PGAP3, PGAP4, PGBD1, PGBD2,
PGBD5, PGD, PGF, PGGHG, PGGT1B, PGK1, PGLS, PGLS-DT, PGM1, PGM2, PGM3, PGM5, PGM5P2, PGP, PGPEP1, PGR, PGRMC1, PGRMC2, PGS1, PHACTR1, PHACTR2, PHACTR3, PHACTR4, PHAF1, PHB1,
PHB2, PHC1, PHC2, PHC3, PHETA1, PHF1, PHF10, PHF11, PHF12, PHF13, PHF14, PHF19, PHF20, PHF21A, PHF21B, PHF23, PHF24, PHF5A, PHF6, PHF7, PHF8, PHGDH, PHIP, PHKA2, PHKB,
PHKG2, PHLDA1, PHLDA2, PHLDA3, PHLDB1, PHLDB2, PHLPP1, PHOSPHO1, PHOSPHO2, PHPT1, PHRF1, PHTF1, PHTF2, PHYH, PHYHIP, PHYKPL, PI4K2A, PI4KA, PI4KB, PIAS1, PIAS2, PIAS3, PIAS4, PIBF1, PICALM,
PICART1, PICK1, PIDD1, PIERCE1, PIEZO1, PIF1, PIGA, PIGF, PIGG, PIGH, PIGK, PIGL, PIGM, PIGN, PIGP, PIGQ, PIGS, PIGT, PIGU, PIGV, PIGW, PIGX, PIGZ, PIH1D1, PIH1D2,
PIK3AP1, PIK3C2A, PIK3C2B, PIK3CD, PIK3CD-AS2, PIK3IP1, PIK3R1, PIK3R2, PIK3R3, PIK3R5, PIK3R5-DT, PIKFYVE, PILRA, PIM1, PIM2, PIM3, PIMREG, PIN1, PIN1-DT, PIN4, PINK1, PINX1, PIP4K2A, PIP4K2B, PIP4K2C,
PIP4P1, PIP4P2, PIP5K1B, PIP5K1C, PIP5KL1, PIPOX, PIR, PISD, PITPNA, PITPNA-AS1, PITPNB, PITPNC1, PITPNM1, PITPNM2, PITRM1, PITX1, PITX2, PITX3, PIWIL4, PJA1, PJA2, PJVK, PKD1, PKD1L2, PKD1P6,
PKD2, PKDCC, PKIG, PKM, PKMYT1, PKN1, PKN2, PKN3, PKNOX1, PKNOX2-DT, PKP2, PKP3, PKP4, PLA2G15, PLA2G3, PLA2G4C, PLA2G4E-AS1, PLA2G6, PLA2G7, PLAAT3, PLAC8, PLAG1, PLAGL2, PLAT, PLAU,
PLAUR, PLBD1, PLBD1-AS1, PLBD2, PLCB3, PLCB4, PLCD1, PLCD3, PLCG1, PLCG1-AS1, PLCH2, PLCXD1, PLD1, PLD2, PLD3, PLD4, PLD5, PLD6, PLEC, PLEKHA2, PLEKHA3, PLEKHA4, PLEKHA5, PLEKHA8, PLEKHB1,
PLEKHB2, PLEKHD1, PLEKHF1, PLEKHF2, PLEKHG1, PLEKHG2, PLEKHG3, PLEKHG4, PLEKHG4B, PLEKHG5, PLEKHH1, PLEKHH2, PLEKHH3, PLEKHJ1, PLEKHM1, PLEKHM1P1, PLEKHM3, PLEKHN1, PLEKHO1, PLEKHO2, PLGRKT, PLIN2, PLIN3, PLIN5, PLK1,
PLK2, PLK3, PLK4, PLLP, PLOD1, PLOD2, PLOD3, PLP1, PLP2, PLPBP, PLPP1, PLPP3, PLPP4, PLPP5, PLPP6, PLPPR2, PLPPR3, PLRG1, PLS1, PLS3, PLSCR1, PLSCR3, PLSCR4, PLTP, PLXDC1,
PLXDC2, PLXNA2, PLXNA3, PLXNA4, PLXNB1, PLXNB2, PLXNB3, PLXNC1, PLXND1, PM20D2, PMAIP1, PMEL, PMEPA1, PMF1, PMF1-BGLAP, PML, PMM1, PMP22, PMPCA, PMPCB, PMS1, PMS2, PMS2P4, PMVK, PNCK,
PNKD, PNKP, PNMA1, PNMA2, PNMT, PNN, PNO1, PNPLA2, PNPLA3, PNPLA4, PNPLA6, PNPLA7, PNPLA8, PNPO, PNRC1, PNRC1-DT, PNRC2, POC1A, POC5, PODNL1, POFUT1, POFUT2, POFUT3, POFUT4, POGK,
POGLUT3, POGZ, POLA2, POLB, POLD1, POLD2, POLD3, POLD4, POLDIP2, POLDIP3, POLE, POLE2, POLE3, POLE4, POLG, POLG-DT, POLG2, POLH, POLK, POLL, POLM, POLN, POLR1A, POLR1C, POLR1E,
POLR1G, POLR2D, POLR2E, POLR2F, POLR2F-AS1, POLR2G, POLR2H, POLR2I, POLR2J, POLR2J3-UPK3BL2, POLR2J4, POLR2K, POLR2L, POLR2M, POLR3B, POLR3C, POLR3D, POLR3E, POLR3F, POLR3G, POLR3GL, POLR3H, POLR3K, POM121, POM121C,
POMGNT1, POMP, POMT1, POMT2, PON2, POP1, POP4, POP5, POP7, POPDC1, POPDC1-AS1, POR, PORCN, PORCN-DT, POT1, POU2AF3, POU2F1, POU2F2, POU3F1, POU3F2, POU3F4, POU4F2, POU5F1, POU6F1, PPA1,
PPAN, PPAN-P2RY11, PPARA, PPARD, PPARG, PPARGC1B, PPAT, PPCDC, PPCS, PPDPF, PPEF1, PPFIA1, PPFIA3, PPFIA4, PPFIBP1, PPFIBP2, PPHLN1, PPIA, PPIB, PPIE, PPIEL, PPIF, PPIG, PPIH, PPIL4,
PPIL6, PPIP5K2, PPL, PPM1A, PPM1B, PPM1D, PPM1E, PPM1G, PPM1H, PPM1J, PPM1K, PPM1K-DT, PPM1L, PPM1M, PPM1N, PPME1, PPOX, PPP1CA, PPP1CB, PPP1CC, PPP1R10, PPP1R11, PPP1R12A, PPP1R12A-AS1, PPP1R12B,
PPP1R12C, PPP1R13B, PPP1R13B-DT, PPP1R13L, PPP1R14A, PPP1R14B, PPP1R14B-AS1, PPP1R14C, PPP1R15A, PPP1R15B, PPP1R16A, PPP1R16B, PPP1R18, PPP1R1A, PPP1R2, PPP1R26, PPP1R26-AS1, PPP1R35, PPP1R35-AS1, PPP1R37, PPP1R3B, PPP1R3D, PPP1R3E, PPP1R3F, PPP1R3G,
PPP1R8, PPP1R9A, PPP1R9B, PPP2CA, PPP2CB, PPP2R1A, PPP2R1B, PPP2R2A, PPP2R2C, PPP2R2D, PPP2R3A, PPP2R3C, PPP2R5A, PPP2R5B, PPP2R5C, PPP2R5D, PPP2R5E, PPP3CA, PPP3CA-DT, PPP3CB, PPP3CB-AS1, PPP3CC, PPP3R1, PPP4C, PPP4R1,
PPP4R2, PPP4R3A, PPP4R3B, PPP4R3B-DT, PPP4R4, PPP5D1P, PPP6R1, PPP6R2, PPP6R3, PPRC1, PPT1, PPT2, PPT2-EGFL8, PPTC7, PPWD1, PQBP1, PRADC1, PRAF2, PRAG1, PRAME, PRAME-AS, PRC1, PRCC, PRCP, PRDM1,
PRDM10, PRDM10-DT, PRDM11, PRDM15, PRDM2, PRDM4, PRDM6, PRDM6-AS1, PRDM8, PRDM9, PRDX1, PRDX2, PRDX3, PRDX4, PRDX5, PRDX6, PREB, PRELID1, PRELID2, PRELID3A, PRICKLE1, PRICKLE2, PRICKLE2-AS3, PRICKLE3, PRIM2,
PRIMA1, PRIMPOL, PRKAA1, PRKAA2, PRKAB1, PRKAB1-AS1, PRKAB2, PRKACA, PRKAG1, PRKAG2, PRKAR1A, PRKAR1B, PRKAR2A-AS1, PRKAR2B, PRKCA, PRKCB, PRKCD, PRKCG, PRKCH, PRKCI, PRKCQ, PRKCQ-AS1, PRKCSH, PRKCZ, PRKCZ-DT,
PRKD1, PRKD2, PRKD3, PRKD3-DT, PRKDC, PRKG1, PRKG1-AS1, PRKN, PRKRA, PRKRIP1, PRLHR, PRM3, PRMT1, PRMT2, PRMT2IP, PRMT3, PRMT5, PRMT5-DT, PRMT6, PRMT7, PRNP, PROCA1, PROCR, PRODHLP, PROKR1,
PROM1, PRORP, PROS1, PROSER1, PROSER3, PROX1, PRP4K, PRPF18, PRPF19, PRPF3, PRPF31, PRPF38A, PRPF38B, PRPF39, PRPF39-DT, PRPF40A, PRPF40B, PRPF6, PRPF8, PRPS1, PRPS2, PRPSAP1, PRPSAP2, PRR11, PRR12,
PRR13, PRR14, PRR14L, PRR15, PRR29, PRR3, PRR35, PRR36, PRR5, PRR5-ARHGAP8, PRR5L, PRRC2A, PRRC2B, PRRC2C, PRRG1, PRRG2, PRRG4, PRRT1, PRRT2, PRRT3, PRRT3-AS1, PRRT4, PRRX2, PRSS16, PRSS22,
PRSS27, PRSS35, PRSS36, PRSS56, PRSS8, PRTFDC1, PRTG, PRUNE1, PRXL2A, PRXL2B, PRXL2C, PSAP, PSAPL1, PSAT1, PSCA, PSD, PSD2, PSD3, PSD4, PSEN1, PSEN2, PSENEN, PSIP1, PSKH1, PSMA1,
PSMA2, PSMA4, PSMA5, PSMA6, PSMA7, PSMB1, PSMB10, PSMB3, PSMB4, PSMB6, PSMB7, PSMB8, PSMB9, PSMC1, PSMC2, PSMC3, PSMC3IP, PSMC4, PSMC5, PSMC6, PSMD1, PSMD10, PSMD11, PSMD12, PSMD13,
PSMD2, PSMD3, PSMD6, PSMD7, PSMD7-DT, PSMD8, PSMD9, PSME1, PSME2, PSME3, PSME3IP1, PSME4, PSMF1, PSMG1, PSMG2, PSMG3, PSMG3-AS1, PSMG4, PSORS1C1, PSPH, PSRC1, PSTK, PSTPIP1, PTAFR, PTBP1,
PTBP2, PTBP3, PTCD1, PTCD2, PTCD3, PTCH1, PTCH2, PTDSS1, PTDSS2, PTEN, PTER, PTF1A, PTGDS, PTGER1, PTGER2, PTGER3, PTGER4, PTGES, PTGES2, PTGES2-DT, PTGES3, PTGES3L, PTGES3L-AARSD1, PTGFRN, PTGIR,
PTGIS, PTGR1, PTGR2, PTH1R, PTHLH, PTK2, PTK2B, PTK6, PTK7, PTMA, PTMS, PTOV1, PTOV1-AS1, PTP4A1, PTP4A2, PTP4A3, PTPA, PTPMT1, PTPN1, PTPN11, PTPN12, PTPN13, PTPN14, PTPN18, PTPN2,
PTPN21, PTPN23, PTPN23-DT, PTPN4, PTPN5, PTPN6, PTPN7, PTPN9, PTPRA, PTPRD, PTPRD-AS1, PTPRE, PTPRF, PTPRG-AS1, PTPRH, PTPRM, PTPRN, PTPRN2, PTPRO, PTPRS, PTPRU, PTRH1, PTRH2, PTRHD1, PTTG1,
PTTG1IP, PUDP, PUF60, PUM1, PUM2, PUM3, PURA, PURB, PURG, PUS1, PUS7, PUS7L, PUSL1, PVR, PWP1, PWWP2A, PWWP3A, PXDC1, PXK, PXMP2, PXMP4, PXN, PXN-AS1, PXYLP1, PYCR2,
PYCR3, PYGL, PYGM, PYGO1, PYGO2, PYM1, PYROXD1, PYROXD2, PYURF, PYY, QARS1, QDPR, QKI, QNG1, QPCT, QPCTL, QPRT, QRFPR, QRICH1, QRSL1, QSER1, QSOX1, QSOX2, QTGAL, QTMAN,
QTRT1, QTRT2, R3HCC1, R3HCC1L, R3HDM1, R3HDM2, R3HDM2-DT, R3HDM4, RAB10, RAB11A, RAB11B, RAB11B-AS1, RAB11FIP1, RAB11FIP2, RAB11FIP3, RAB11FIP4, RAB11FIP5, RAB14, RAB15, RAB18, RAB1A, RAB1B, RAB20, RAB21, RAB22A,
RAB23, RAB26, RAB27A, RAB27B, RAB28, RAB2A, RAB2B, RAB30, RAB30-DT, RAB31, RAB32, RAB33B, RAB33B-AS1, RAB34, RAB35, RAB35-AS1, RAB36, RAB37, RAB38, RAB39A, RAB3A, RAB3B, RAB3C, RAB3D, RAB3IL1,
RAB3IP, RAB3IP-DT, RAB40B, RAB40C, RAB43, RAB4B, RAB5A, RAB5B, RAB5C, RAB5IF, RAB6A, RAB6B, RAB7A, RAB8A, RAB8B, RAB9A, RAB9B, RABAC1, RABEP1, RABEP2, RABEPK, RABGAP1, RABGAP1L, RABGAP1L-DT, RABGEF1,
RABGGTA, RABGGTB, RABL2A, RABL2B, RABL3, RABL6, RAC1, RAC3, RACGAP1, RAD1, RAD17, RAD18, RAD21, RAD21-AS1, RAD21L1, RAD23A, RAD23B, RAD50, RAD51, RAD51-AS1, RAD51AP1, RAD51AP2, RAD51C, RAD51D, RAD52,
RAD54B, RAD54L, RAD9A, RAD9B, RADIL, RAET1G, RAET1K, RAF1, RAG1, RAI1, RAI14, RAI2, RALA, RALB, RALBP1, RALGAPA2, RALGAPB, RALGDS, RALGPS1, RALGPS2, RALY, RAMP2, RAMP2-AS1, RAN, RANBP1,
RANBP10, RANBP17, RANBP2, RANBP3, RANBP3-DT, RANBP6, RANBP9, RANGAP1, RANGRF, RAP1A, RAP1B, RAP1GAP, RAP1GAP2, RAP1GDS1, RAP2A, RAP2B, RAP2C, RAP2C-AS1, RAPGEF2, RAPGEF3, RAPGEF5, RAPGEF6, RAPGEFL1, RAPH1, RARA,
RARG, RARS1, RARS2, RASA1, RASA2, RASA3, RASA4, RASAL1, RASAL2, RASAL2-AS1, RASAL3, RASD1, RASD2, RASGEF1A, RASGEF1B, RASGRF1, RASGRP2, RASGRP4, RASIP1, RASL10A, RASL10B, RASL11A, RASL11B, RASSF10, RASSF2,
RASSF3, RASSF3-AS1, RASSF4, RASSF5, RASSF7, RASSF8, RASSF8-AS1, RAVER1, RAVER2, RAX, RB1, RB1CC1, RBAK, RBAK-RBAKDN, RBAKDN, RBBP4, RBBP5, RBBP6, RBBP7, RBBP9, RBCK1, RBFA, RBFOX2, RBFOX3, RBIS,
RBKS, RBL1, RBM10, RBM11, RBM12, RBM14, RBM14-RBM4, RBM15, RBM15B, RBM17, RBM19, RBM20, RBM23, RBM25, RBM27, RBM27-POU4F3, RBM28, RBM3, RBM33, RBM33-DT, RBM34, RBM38, RBM39, RBM4, RBM42,
RBM45, RBM47, RBM48, RBM5, RBM6, RBM7, RBM8A, RBMS1, RBMX, RBMXL1, RBP1, RBPJ, RBPJL, RBPMS, RBSN, RBX1, RC3H1, RC3H1-DT, RC3H2, RCAN1, RCAN2, RCAN2-DT, RCAN3, RCBTB1, RCBTB2,
RCC1, RCC1L, RCC2, RCCD1, RCE1, RCHY1, RCL1, RCN1, RCN2, RCN3, RCOR1, RCOR2, RCOR3, RDH10, RDH10-AS1, RDH13, RDH14, RDM1, RDM1P5, RDX, RECK, RECQL, RECQL4, RECQL5, REEP4,
REEP5, REEP6, RELA, RELB, RELCH, RELL1, RELL2, RELN, RELT, RENBP, REPIN1, REPS1, REPS2, RER1, RERE, RESF1, REST, RET, RETREG1, RETREG2, RETREG3, RETSAT, REV1, REV3L, REX1BD,
REXO1, REXO4, REXO5, RFC1, RFC2, RFC4, RFC5, RFESD, RFFL, RFK, RFNG, RFPL2, RFT1, RFTN1, RFWD3, RFX1, RFX2, RFX5, RFX5-AS1, RFX6, RFX7, RFXANK, RGCC, RGL1, RGL2,
RGMA, RGMB, RGMB-AS1, RGP1, RGS10, RGS12, RGS14, RGS16, RGS19, RGS2, RGS20, RGS3, RGS5, RGS6, RGS7, RGS9, RGS9BP, RHBDD3, RHBDF1, RHBDF2, RHBDL1, RHBDL3, RHCE, RHEB, RHEBL1,
RHOB, RHOBTB1, RHOBTB2, RHOBTB2-AS1, RHOBTB3, RHOC, RHOF, RHOQ, RHOT1, RHOT2, RHOV, RHOXF1P1, RHPN1, RHPN1-AS1, RHPN2, RIBC1, RIC1, RIC8A, RIC8B, RICTOR, RIDA, RIF1, RIGI, RILP, RILPL1,
RILPL2, RIMKLA, RIMKLB, RIMOC1, RIMS1, RIMS2, RIMS3, RIMS4, RIN1, RIN3, RIOK3, RIOX1, RIOX2, RIPK1, RIPK4, RIPOR1, RIPOR3, RIT1, RITA1, RLF, RLIG1, RLIM, RMC1, RMDN1, RMDN2,
RMDN3, RMI1, RMI2, RMND1, RMND5A, RMND5B, RMP24, RMP64, RMRP, RN7SK, RN7SKP114, RN7SKP175, RN7SKP276, RN7SKP92, RN7SL2, RN7SL346P, RN7SL484P, RN7SL521P, RN7SL525P, RN7SL546P, RN7SL688P, RN7SL736P, RNA5S11, RNA5SP146, RNA5SP155,
RNA5SP18, RNA5SP21, RNA5SP283, RNA5SP304, RNA5SP463, RNA5SP60, RNASE4, RNASEH1, RNASEH1-DT, RNASEH2A, RNASEH2B, RNASEH2C, RNASEK, RNASEK-C17orf49, RNASEL, RNASET2, RND1, RND2, RND3, RNF10, RNF103, RNF103-CHMP3, RNF11, RNF114, RNF115,
RNF121, RNF122, RNF123, RNF126, RNF128, RNF13, RNF130, RNF135, RNF138, RNF139, RNF139-DT, RNF14, RNF141, RNF144B, RNF145, RNF146, RNF152, RNF157, RNF157-AS1, RNF166, RNF167, RNF168, RNF170, RNF175, RNF181,
RNF182, RNF185, RNF187, RNF19A, RNF19B, RNF2, RNF207, RNF208, RNF213, RNF213-AS1, RNF214, RNF215, RNF216, RNF216P1, RNF217, RNF220, RNF225, RNF227, RNF24, RNF25, RNF26, RNF31, RNF32, RNF32-DT, RNF34,
RNF38, RNF4, RNF40, RNF41, RNF43, RNF44, RNF5, RNF6, RNF7, RNF8, RNFT1, RNFT1-DT, RNFT2, RNGTT, RNH1, RNPEP, RNPEPL1, RNPS1, RNU1-125P, RNU1-2, RNU1-6P, RNU11, RNU12, RNU2-17P, RNU2-2,
RNU2-37P, RNU2-4P, RNU2-63P, RNU4-1, RNU4ATAC, RNU5A-8P, RNU5B-1, RNU5E-1, RNU5E-6P, RNU5F-1, RNU5F-8P, RNU6-1, RNU6-1236P, RNU6-1306P, RNU6-2, RNU6-639P, RNU6-680P, RNU6-8, RNU6-9, RNU6-92P, RNU6ATAC, RNU7-1, RNU7-27P, RNVU1-14, RNVU1-15,
RNVU1-19, RNVU1-2, RNVU1-21, RNVU1-22, RNVU1-23, RNVU1-27, RNVU1-3, RNVU1-31, RNVU1-4, RNVU1-6, RNY1P11, RNY3, RO60, ROBO3, ROCK1, ROCK2, ROGDI, ROM1, ROMO1, ROPN1L, ROR1, ROR2, RORA, RORA-AS1, RORB,
RORC, ROSSALIND, RP2, RP9, RP9P, RPA1, RPA2, RPA3, RPAIN, RPAP2, RPAP3, RPE, RPF2, RPGR, RPH3AL, RPIA, RPL10, RPL10A, RPL10P15, RPL11, RPL12, RPL13, RPL13A, RPL13P5, RPL15,
RPL17, RPL17-C18orf32, RPL18, RPL18A, RPL21, RPL21P122, RPL22, RPL23, RPL23A, RPL23AP5, RPL23AP7, RPL23AP79, RPL23AP8, RPL23AP82, RPL24, RPL26L1, RPL26L1-AS1, RPL27, RPL27A, RPL28, RPL29, RPL3, RPL31, RPL32, RPL34,
RPL34-DT, RPL35, RPL35A, RPL36, RPL36A, RPL36A-HNRNPH2, RPL37, RPL37A, RPL37A-DT, RPL38, RPL39, RPL39L, RPL41, RPL5, RPL6, RPL7, RPL7A, RPL7P3, RPL8, RPL9, RPLP0, RPLP0P2, RPLP2, RPN1, RPN2,
RPP14, RPP21, RPP25, RPP25L, RPP30, RPP38, RPP38-DT, RPP40, RPPH1, RPRD1A, RPRD1B, RPRD2, RPRML, RPS10, RPS10-NUDT3, RPS11, RPS12, RPS13, RPS14, RPS15, RPS15A, RPS16, RPS17, RPS18, RPS19,
RPS19BP1, RPS2, RPS20, RPS21, RPS21-DT, RPS23, RPS24, RPS25, RPS26, RPS27, RPS27A, RPS27L, RPS28, RPS29, RPS3, RPS3A, RPS4X, RPS4XP16, RPS6, RPS6KA1, RPS6KA2, RPS6KA3, RPS6KA4, RPS6KA5, RPS6KA6,
RPS6KB1, RPS6KB2, RPS6KC1, RPS7, RPS8, RPS9, RPSAP31, RPTOR, RPUSD1, RPUSD2, RPUSD3, RPUSD4, RRAGA, RRAGB, RRAGC, RRAGC-DT, RRAGD, RRAS, RRAS2, RRBP1, RREB1, RRM1, RRM2, RRM2B, RRN3,
RRP1, RRP12, RRP15, RRP7A, RRP7BP, RRP8, RRP9, RRS1, RRS1-DT, RSAD1, RSBN1, RSBN1L, RSF1, RSL1D1, RSPH1, RSPH1-DT, RSPH14, RSPH3, RSPH4A, RSPH9, RSPO2, RSPO3, RSPRY1, RSRC1, RSRC2,
RSRP1, RSU1, RTBDN, RTCA, RTEL1, RTEL1-TNFRSF6B, RTF1, RTF2, RTKN, RTKN2, RTL10, RTL5, RTL6, RTL8A, RTL8B, RTL8C, RTN1, RTN2, RTN3, RTN4, RTN4IP1, RTN4R, RTN4RL1, RTN4RL2, RTRAF,
RUBCN, RUBCNL, RUFY1, RUFY3, RUMY1, RUMY2, RUMY4, RUNDC1, RUNDC3A, RUNDC3B, RUNX1T1, RUNX3, RUSC1, RUSC1-AS1, RUSC2, RUSF1, RUSF1-DT, RUVBL1, RUVBL1-AS1, RUVBL2, RWDD1, RWDD2A, RWDD2B, RWDD3, RWDD3-DT,
RWDD4, RXFP4, RXRA, RXRB, RXYLT1, RYK, RYR1, RYR2, S100A1, S100A10, S100A11, S100A13, S100A16, S100A2, S100A4, S100B, S100PBP, S1PR1, S1PR2, S1PR5, SAAL1, SAC3D1, SACK1B, SACK1D, SACK1E,
SACK1G, SACM1L, SACS, SAE1, SAFB, SAFB2, SALL1, SALL2, SAMD10, SAMD11, SAMD13, SAMD14, SAMD3, SAMD4A, SAMD4B, SAMD5, SAMD8, SAMHD1, SAMM50, SAMTOR, SANBR, SAP130, SAP30, SAP30-DT, SAP30BP,
SAP30L, SAP30L-AS1, SAPCD2, SAR1A, SAR1B, SARAF, SARDH, SARM1, SARNP, SARS1, SARS2, SART3, SASS6, SAT1, SAT1-DT, SAT2, SATB2, SATB2-AS1, SAXO1, SAXO2, SAXO3, SAXO5, SAXO6, SAYSD1, SBDSP1,
SBF1, SBF2-AS1, SBK2, SBNO2, SCAANT1, SCAF1, SCAF11, SCAF4, SCAI, SCAMP1, SCAMP1-AS1, SCAMP2, SCAMP3, SCAMP4, SCAMP5, SCAND1, SCAND3, SCAND3-AS1, SCAP, SCAPER, SCARA3, SCARB1, SCARF1, SCARF2, SCARNA16,
SCARNA17, SCARNA2, SCD, SCD5, SCFD1, SCFD2, SCG3, SCIN, SCLT1, SCLY, SCMH1, SCMH1-DT, SCML1, SCN1B, SCN3B, SCN4A, SCN4B, SCN8A, SCN9A, SCNN1A, SCNN1G, SCO1, SCO2, SCPEP1, SCRIB,
SCRN2, SCRN3, SCUBE1, SCUBE1-AS1, SCUBE2, SCUBE3, SCYL1, SCYL2, SCYL3, SDAD1, SDAD1P1, SDC1, SDC2, SDC4, SDCBP, SDCBP2, SDE2, SDF2L1, SDF4, SDHAF1, SDHAF3, SDHAF4, SDHAP1, SDHAP2, SDHAP3,
SDHAP4, SDHB, SDHC, SDK1, SDK1-AS1, SDK2, SDR39U1, SEC11A, SEC11C, SEC13, SEC14L1, SEC14L2, SEC14L5, SEC1P, SEC22A, SEC22B, SEC22C, SEC23A, SEC23A-AS1, SEC23B, SEC23IP, SEC24B, SEC24B-AS1, SEC24C, SEC31A,
SEC61A1, SEC61A2, SEC61B, SEC62, SEC63, SECISBP2, SECISBP2L, SECTM1, SEH1L, SEL1L, SEL1L2, SEL1L3, SELENBP1, SELENOF, SELENOH, SELENOI, SELENOK, SELENOM, SELENON, SELENOO, SELENOOLP, SELENOS, SELENOV, SELENOW, SELL,
SELPLG, SEMA3B, SEMA3C, SEMA3G, SEMA4A, SEMA4B, SEMA4C, SEMA4D, SEMA4F, SEMA4G, SEMA5A, SEMA5B, SEMA6A, SEMA6C, SEMA6D, SEMA7A, SENP1, SENP3, SENP5, SENP6, SENP7, SENP8, SEPHS1, SEPTIN1, SEPTIN10,
SEPTIN11, SEPTIN2, SEPTIN4, SEPTIN5, SEPTIN6, SEPTIN7, SEPTIN7-DT, SEPTIN7P13, SEPTIN7P2, SEPTIN8, SEPTIN9, SERAC1, SERF2, SERGEF, SERHL, SERHL2, SERINC3, SERINC4, SERINC5, SERP1, SERPINB1, SERPINB6, SERPINB8, SERPINE1, SERPINE2,
SERPING1, SERPINH1, SERPINI1, SERTAD1, SERTAD2, SERTAD3, SERTAD3-AS1, SERTAD4, SERTM1, SESN1, SESN2, SESN3, SESTD1, SET, SETBP1, SETBP1-DT, SETD1A, SETD2, SETD3, SETD4, SETD5, SETD6, SETD9, SETDB1, SETDB2
